Set: NIM1
Species: Homo sapiens
Database: Harmonizome dataset Kinase Library Serine Threonine Kinome Atlas
Description: NIM1 serine/threonine protein kinase (NCBI Entrez Gene Database, 167359)
Set type: kinase
Association: substrate-kinase associations from high-thorughput phosphoproteomics data
Measurement: protein phosphorylation by PSPA

Genes (100):
TUSC2, RRAD, KCNB2, HUWE1, COBL, HTT, ARFGAP2, TOR4A, AKAP12, CUL4A, TRPS1, NF1, RIPOR3, PDE7B, CX3CR1, ISCU, TJP2, ATF4, GFPT2, SLC39A7, RBM5, ALYREF, MRE11, CORO1C, ERBB2,
SHC1, PBRM1, MYO18A, LTF, PELI1, ZNF609, RPS2, STX12, PIP5K1A, HPS5, PTH1R, ARPC5, SELENON, RNF20, ACOT8, STAR, RAB11FIP1, SP140, CERT1, MAPKAP1, CDK9, DMXL1, SLC9A3, CFTR, SLC8B1,
PRKAR2A, KCNN3, BCOR, FASN, HNRNPM, ATAD2, RPL3, SYNE2, ZC3H13, NOP2, SRRM2, PRAG1, DSP, MTUS1, PCNT, RSRC1, XRCC6, MYLK2, RGS3, EEPD1, PPIA, RBM28, CDCA2, BMPER, SETMAR,
KANK1, GIT2, NFRKB, STK32C, DEF6, OSBPL10, SSH1, CBL, MINK1, MTCL1, CDK17, SMTN, R3HCC1, PPP6R3, FUNDC2, INCENP, CRYBG3, DLG5, SF1, MAVS, FOXO3, UBR5, PPP1R12A, PPP1R12C, DAAM2
